CPI-637
Homo sapiens, Probes & Drugs

Targets (5):
- BRD4 (bromodomain containing 4): biochemical pActivity 4.94
- CREBBP (CREB binding lysine acetyltransferase): cellular pActivity 6.22
- CECR2 (CECR2 histone acetyl-lysine reader): biochemical pActivity 5.11
- BRD9 (bromodomain containing 9): biochemical pActivity 6.14
- EP300 (EP300 lysine acetyltransferase): antagonist; biochemical pActivity 7.29; cellular pActivity 6.52
